Organism: Homo sapiens
Source: Enrichr library GO Biological Process 2026
Set type: genes annotated to a Gene Ontology biological process
Resource: http://www.geneontology.org/

Genes (118):
ABL1, ABL2, ACTB, ACTL6A, ACTL6B, AIF1, ANXA1, ARID1A, ARID1B, ARID2, B2M, BRD7, CCDC88B, CCL19, CCL2, CCL5, CCR2, CCR7, CD1D, CD209, CD274, CD276, CD28, CD3E, CD40LG,
CD46, CD47, CD6, CD70, CD80, CD81, CD86, CLECL1, CYRIB, DOCK8, FBXO38, FCHO1, FLOT2, GATA3, HLA-A, HLA-DMA, HLA-DMB, HLA-DOA, HLA-DOB, HLA-DPA1, HLA-DPB1, HLA-DQA1, HLA-DQA2, HLA-DQB1, HLA-DQB2,
HLA-DRA, HLA-DRB1, HLA-DRB3, HLA-DRB4, HLA-DRB5, HSPD1, IL12A, IL12B, IL12RB1, IL12RB2, IL15, IL1B, IL21, IL23A, IL23R, IL2RG, IL36B, IL4, IL6, IL6ST, IL7, IL7R, KLHL22, LCK, LEP,
LGALS9, LILRB2, MDK, NCK1, NCK2, NCKAP1L, NOD2, NR5A2, PBRM1, PDCD1LG2, PHF10, PNP, PRKAA1, PRKCQ, PTPRC, PYCARD, RHOH, SIRPA, SIRPB1, SIRPG, SLC7A1, SMARCA2, SMARCA4, SMARCB1, SMARCC1,
SMARCC2, SMARCD1, SMARCD2, SMARCD3, SMARCE1, TFRC, THY1, TNFRSF13C, TNFSF11, TNFSF4, VCAM1, XBP1, YWHAG, ZAP70, ZBTB1, ZMIZ1, ZP3, ZP4

Gene list: Positive Regulation of T Cell Activation (GO:0050870)
